Regulator: PROP1 (PROP paired-like homeobox 1)
Species: Homo sapiens
Database: RegNetwork

Targets (2):
- PITX2 (paired like homeodomain 2)
- HESX1 (HESX homeobox 1)
